positive regulation of cell growth involved in cardiac muscle cell development
Mus musculus, Gene Ontology annotations

Any process that increases the rate, frequency, or extent of the growth of a cardiac muscle cell, where growth contributes to the progression of the cell over time from its initial formation to its mature state.

Identifier: GO:0061051
Parent terms: is a positive regulation of cardiac muscle hypertrophy; is a positive regulation of cell growth; is a positive regulation of striated muscle cell differentiation; is a positive regulation of cardiac muscle tissue growth; is a regulation of cell growth involved in cardiac muscle cell development
Regulates: positively regulates cell growth involved in cardiac muscle cell development
Aspect: biological process
Evidence codes: IEA electronic annotation; ISO sequence orthology

Genes annotated directly (2):
- Edn1 (endothelin 1): involved in, IEA; ISO
- Igf1 (insulin-like growth factor 1): involved in, IEA; ISO

Genes annotated directly: involved in, ISO (16):
Adrb1, Akap6, Ccn4, Ddx39b, Ep300, Fdps, Hamp, Hamp2, Mtor, Nr3c1, Parp2, Pin1, Pin1rt1, Sirt1, Slc25a4, Trip10
